Genes controlling nephrogenesis
Homo sapiens, Harmonizome dataset WikiPathways Pathways 2024

Link: https://www.wikipathways.org/pathways/WP4823.html
Set type: pathway
Association: protein-pathway associations from curated pathways
Measurement: association by literature curation

Genes (44):
- NPHS1 (NPHS1 adhesion molecule, nephrin)
- WT1 (WT1 transcription factor)
- LHX1 (LIM homeobox 1)
- EYA1 (EYA transcriptional coactivator and phosphatase 1)
- HOXD11 (homeobox D11)
- PDGFB (platelet derived growth factor subunit B)
- HOXA11 (homeobox A11)
- EMX2 (empty spiracles homeobox 2)
- NCK2 (NCK adaptor protein 2)
- FGFR2 (fibroblast growth factor receptor 2)
- ETV4 (ETS variant transcription factor 4)
- ITGA3 (integrin subunit alpha 3)
- ROBO2 (roundabout guidance receptor 2)
- GDNF (glial cell derived neurotrophic factor)
- ITGA8 (integrin subunit alpha 8)
- RET (ret proto-oncogene)
- VEGFA (vascular endothelial growth factor A)
- SHH (sonic hedgehog signaling molecule)
- CXCL12 (C-X-C motif chemokine ligand 12)
- CD2AP (CD2 associated protein)
- KIRREL1 (kirre like nephrin family adhesion molecule 1)
- LMX1B (LIM homeobox transcription factor 1 beta)
- HNF1B (HNF1 homeobox B)
- PAX2 (paired box 2)
- ILK (integrin linked kinase)
- CTNNB1 (catenin beta 1)
- PDGFRB (platelet derived growth factor receptor beta)
- NPHS2 (NPHS2 stomatin family member, podocin)
- GLI3 (GLI family zinc finger 3)
- NOTCH2 (notch receptor 2)
- TCF21 (transcription factor 21)
- KDR (kinase insert domain receptor)
- SLIT2 (slit guidance ligand 2)
- FOXC1 (forkhead box C1)
- SIX1 (SIX homeobox 1)
- WNT4 (Wnt family member 4)
- CD36 (CD36 molecule (CD36 blood group))
- LAMB2 (laminin subunit beta 2)
- FOXD1 (forkhead box D1)
- ITGB1 (integrin subunit beta 1)
- FGF8 (fibroblast growth factor 8)
- FOXC2 (forkhead box C2)
- NCK1 (NCK adaptor protein 1)
- CXCR4 (C-X-C motif chemokine receptor 4)
